Organism: Mus musculus
Source: Gene Ontology annotations
Aspect: biological process
Evidence codes: IBA biological aspect of ancestor; ISO sequence orthology

Genes annotated directly (2):
- Dmxl2 (Dmx-like 2): involved in, IBA
- Slc9a6 (solute carrier family 9 (sodium/hydrogen exchanger), member 6): involved in, ISO

GO term: regulation of synaptic vesicle lumen acidification
Any process that modulates the frequency, rate or extent of synaptic vesicle lumen acidification.
Identifier: GO:1901546
Synonyms: regulation of synaptic vesicle lumen pH reduction; regulation of synaptic vesicle lumen proton loading
Parent terms: is a regulation of proton transport
Regulates: regulates synaptic vesicle lumen acidification
